lungdown
Homo sapiens, Enrichr library Enrichr Users Contributed Lists 2020

Set type: gene lists contributed by users
Resource: https://maayanlab.cloud/Enrichr

Genes (88):
- ABCA8 (ATP binding cassette subfamily A member 8)
- ACADL (acyl-CoA dehydrogenase long chain)
- ADAMTSL3 (ADAMTS like 3)
- ADGRL2 (adhesion G protein-coupled receptor L2)
- ADH1A (alcohol dehydrogenase 1A (class I), alpha polypeptide)
- ADH1B (alcohol dehydrogenase 1B (class I), beta polypeptide)
- ADH1C (alcohol dehydrogenase 1C (class I), gamma polypeptide)
- AGER (advanced glycosylation end-product specific receptor)
- AGTR1 (angiotensin II receptor type 1)
- AQP4 (aquaporin 4)
- ARHGAP6 (Rho GTPase activating protein 6)
- BCHE (butyrylcholinesterase)
- CA4 (carbonic anhydrase 4)
- CALCRL (calcitonin receptor like receptor)
- CAV1 (caveolin 1)
- CAV2 (caveolin 2)
- CD300LG (CD300 molecule like family member g)
- CD36 (CD36 molecule (CD36 blood group))
- CDH5 (cadherin 5)
- CDO1 (cysteine dioxygenase type 1)
- CFD (complement factor D)
- CHRDL1 (chordin like 1)
- CLDN18 (claudin 18)
- CLDN5 (claudin 5)
- CLIC5 (CLIC family member 5)
- CPB2 (carboxypeptidase B2)
- CXCL1 (C-X-C motif chemokine ligand 1)
- CXCL2 (C-X-C motif chemokine ligand 2)
- CXCL3 (C-X-C motif chemokine ligand 3)
- CXCR2 (C-X-C motif chemokine receptor 2)
- CYP4B1 (cytochrome P450 family 4 subfamily B member 1)
- DACH1 (dachshund family transcription factor 1)
- DEFA5 (defensin alpha 5)
- EDNRB (endothelin receptor type B)
- EXOSC7 (exosome component 7)
- FABP4 (fatty acid binding protein 4)
- FAM107A (family with sequence similarity 107 member A)
- FHL1 (four and a half LIM domains 1)
- FILIP1 (filamin A interacting protein 1)
- FMO2 (flavin containing dimethylaniline monoxygenase 2)
- FOSB (FosB proto-oncogene, AP-1 transcription factor subunit)
- FOXF1 (forkhead box F1)
- GPM6A (glycoprotein M6A)
- GPM6B (glycoprotein M6B)
- GRK5 (G protein-coupled receptor kinase 5)
- HBA1 (hemoglobin subunit alpha 1)
- HBA2 (hemoglobin subunit alpha 2)
- HBB (hemoglobin subunit beta)
- HBD (hemoglobin subunit delta)
- HBEGF (heparin binding EGF like growth factor)
- HCAR2 (hydroxycarboxylic acid receptor 2)
- HCAR3 (hydroxycarboxylic acid receptor 3)
- IGSF10 (immunoglobulin superfamily member 10)
- IL33 (interleukin 33)
- IL33R (interleukin 33 receptor)
- IL6 (interleukin 6)
- KANK3 (KN motif and ankyrin repeat domains 3)
- KCNK3 (potassium two pore domain channel subfamily K member 3)
- KL (klotho)
- LDB2 (LIM domain binding 2)
- LRRN3 (leucine rich repeat neuronal 3)
- MFAP4 (microfibril associated protein 4)
- MME (membrane metalloendopeptidase)
- MMRN1 (multimerin 1)
- MS4A15 (membrane spanning 4-domains A15)
- PIP5K1B (phosphatidylinositol-4-phosphate 5-kinase type 1 beta)
- PPBP (pro-platelet basic protein)
- RAMP3 (receptor activity modifying protein 3)
- S100A8 (S100 calcium binding protein A8)
- SCEL (sciellin)
- SCGB1A1 (secretoglobin family 1A member 1)
- SFTPC (surfactant protein C)
- SFTPD (surfactant protein D)
- SGCG (sarcoglycan gamma)
- SLC6A4 (solute carrier family 6 member 4)
- SOCS2 (suppressor of cytokine signaling 2)
- SOSTDC1 (sclerostin domain containing 1)
- SPOCK2 (SPARC (osteonectin), cwcv and kazal like domains proteoglycan 2)
- SPTBN1 (spectrin beta, non-erythrocytic 1)
- TAL1 (TAL bHLH transcription factor 1, erythroid differentiation factor)
- TCF21 (transcription factor 21)
- TEK (TEK receptor tyrosine kinase)
- TGFBR3 (transforming growth factor beta receptor 3)
- THBD (thrombomodulin)
- TNNC1 (troponin C1, slow skeletal and cardiac type)
- UPK3B (uroplakin 3B)
- WIF1 (Wnt inhibitory factor 1)
- ZBTB16 (zinc finger and BTB domain containing 16)
